Organism: Homo sapiens
Source: DisGeNET, curated associations
Class: Disease or Syndrome

Associated genes (17):
- EPM2A (EPM2A glucan phosphatase, laforin): score 0.50; CTD; 1 papers
- GOSR2 (golgi SNAP receptor complex member 2): score 0.45; CTD; 0 papers
- NHLRC1 (NHL repeat containing E3 ubiquitin protein ligase 1): score 0.35; CTD; 1 papers
- KCNC1 (potassium voltage-gated channel subfamily C member 1): score 0.34; CTD; 1 papers
- SERPINI1 (serpin family I member 1): score 0.32; CTD; 1 papers
- CLN6 (CLN6 transmembrane ER protein): score 0.32; CTD; 1 papers
- LMNB2 (lamin B2): score 0.31; CTD; 0 papers
- CHD2 (chromodomain helicase DNA binding protein 2): score 0.30; CTD; 0 papers
- ATN1 (atrophin 1): score 0.30; CTD; 0 papers
- NEU1 (neuraminidase 1): score 0.30; CTD; 1 papers
- PRNP (prion protein (Kanno blood group)): score 0.30; CTD; 1 papers
- TSC1 (TSC complex subunit 1): score 0.30; CTD; 1 papers
- CERS1 (ceramide synthase 1): score 0.30; CTD; 0 papers
- AFG3L2 (AFG3 like matrix AAA peptidase subunit 2): score 0.30; CTD; 1 papers
- SACS (sacsin molecular chaperone): score 0.30; CTD; 1 papers
- PRDM8 (PR/SET domain 8): score 0.30; CTD; 0 papers
- TBC1D24 (TBC1 domain family member 24): score 0.30; CTD; 1 papers

Disease: Myoclonic Epilepsies, Progressive
UMLS: C0751778
